microRNA set: actin cytoskeleton
Species: Mus musculus
Database: miEAA, miRPathDB GO Cellular component mature

microRNAs (1):
mmu-miR-2861
